GO term: negative regulation of SREBP signaling pathway
Species: Nakaseomyces glabratus CBS 138
Database: Gene Ontology annotations
Description: Any process that stops, prevents or reduces the frequency, rate or extent of the SREBP signaling pathway.
Identifier: GO:2000639
Synonyms: negative regulation of SREBP-mediated signaling pathway; negative regulation of SREBP-mediated signalling pathway
Parent terms: is a negative regulation of intracellular signal transduction; is a regulation of SREBP signaling pathway
Regulates: negatively regulates SREBP signaling pathway
Aspect: biological process
Evidence codes: IEA electronic annotation

Genes annotated directly (2):
- CAGL0J02816g: acts upstream of or within, IEA
- RAD6 (E2 ubiquitin-conjugating protein RAD6): acts upstream of or within, IEA
